Organism: Homo sapiens
Source: Harmonizome dataset PFOCR Pathway Figure Associations 2024
Set type: pathway
Association: protein-pathway associations extracted from figures in published literature
Measurement: association by literature curation

Genes (8):
ROCK2 SRC EGFR MDM2 VCAM1 CTNNB1 MAPK1 EGF

Set: PMC10941343__F12
Elucidating the anti-hypertensive mechanisms of Uncaria rhynchophylla-Alisma plantago-aquatica L: an integrated network pharmacology, cluster analysis, and molecular docking approach (Pathway Figure Optical Character Recognition, )
Study: PMC10941343
Link: https://pfocr.wikipathways.org/figures/PMC10941343__F12.html
